PMC2844056__F6
Homo sapiens, Harmonizome dataset PFOCR Pathway Figure Associations 2023

Insulin receptor cascade was uniquely up regulated in ER- cells when treated with AA (Pathway Figure Optical Character Recognition, )

Study: PMC2844056
Link: https://pfocr.wikipathways.org/figures/PMC2844056__F6.html
Set type: pathway

Genes (20):
- LTA (lymphotoxin alpha)
- VEGFA (vascular endothelial growth factor A)
- RCAN1 (regulator of calcineurin 1)
- TRAF4 (TNF receptor associated factor 4)
- IRF4 (interferon regulatory factor 4)
- CSF3R (colony stimulating factor 3 receptor)
- NR3C1 (nuclear receptor subfamily 3 group C member 1)
- LTB (lymphotoxin beta)
- IL4 (interleukin 4)
- SMAD4 (SMAD family member 4)
- VPREB1 (V-set pre-B cell surrogate light chain 1)
- SPIB (Spi-B transcription factor)
- LOX (lysyl oxidase)
- HAS2 (hyaluronan synthase 2)
- ADIPOQ (adiponectin, C1Q and collagen domain containing)
- NTF3 (neurotrophin 3)
- LIFR (LIF receptor subunit alpha)
- ESR2 (estrogen receptor 2)
- CCN2 (cellular communication network factor 2)
- KHDRBS1 (KH RNA binding domain containing, signal transduction associated 1)
